# C19orf10

Organism: Homo sapiens
Source: Harmonizome dataset Pathway Commons Protein-Protein Interactions
Set type: interacting protein
Association: protein-protein associations from low-throughput or high-throughput protein-protein interaction data
Measurement: association by data aggregation

myeloid-derived growth factor. The protein encoded by this gene was previously thought to support proliferation of lymphoid cells and was considered an interleukin. However, this activity has not been reproducible and the function of this protein is currently unknown. [provided by RefSeq, Jul 2008] (NCBI Entrez Gene Database, 56005)

Genes (156):
S100A10, VHL, CLIC1, ATP1A1, RTN4, RPN1, CTNNB1, TPM1, KRT18, AHNAK, CCT5, IMMT, CCT4, ATP5F1B, ATF2, CALM1, HADHB, TCP1, ARF4, TPI1, FH, PHB1, HSPD1, TMED10, ATP2A2,
TPM4, ANXA5, VDAC1, HSP90B1, PGAM1, BASP1, HK1, RAB11A, ACTN1, SQOR, EIF5A, RAB14, ARF1, CYC1, HSPE1, CANX, STIP1, OAT, CTTN, PGK1, S100A11, ITGB1, RAB2B, YWHAB, RAB2A,
ERP29, HSP90AA1, GANAB, PCBP1, RHOC, YWHAZ, PKM, SFN, PPIB, CTNND1, ANXA3, VIM, ITGB4, CS, PPIF, GRPEL1, APMAP, PTPN1, VAPA, ERO1A, GAPDH, PFN1, RAB7A, COLGALT1, AHSG,
FSCN1, BCAP31, EEF1D, ITGA2, ATP5PO, SLC25A13, P4HB, BSG, LDHA, PRDX3, EIF6, GLUD2, ACADVL, NACA, DLD, PDIA4, ALDOA, CYCS, TIMM9, CCT3, TUBB, FUBP1, PDIA3, UQCRC1, TACSTD2,
PCNA, MDH2, HBA2, CALU, CD44, SERPINH1, MYL6, PHB2, DDX39B, ENO1, VDAC3, GNB2, PPIA, TPM3, SLC3A2, KRT8, YWHAG, MARCKS, AHCY, SHMT2, CFL1, TMX1, BAG6, CAP1, TXNDC5,
VDAC2, KRT7, UBQLN4, UQCRC2, DES, SLC25A12, HSPB1, UBC, NME2P1, PRDX5, MDM2, HSPH1, HSP90AB1, GLS, ANXA1, SLC2A1, PSMD2, HADHA, DDOST, CALR, LDHB, TAGLN2, CCT2, TRAF6, S100A2,
HNRNPH1, TFRC, EEF2, SFXN1, GSTP1, ATP2A3

Link: http://www.ncbi.nlm.nih.gov/gene/56005
